GO term: acetyl-CoA synthetase activity
Species: Nakaseomyces glabratus CBS 138
Database: Gene Ontology annotations
Description: Catalysis of the reaction: acetate + ATP + CoA = acetyl-CoA + AMP + diphosphate.
Identifier: GO:0003987
Synonyms: acetate-CoA ligase activity; acetyl-coenzyme A synthetase activity
Parent terms: is a CoA-ligase activity
Aspect: molecular function
Evidence codes: IEA electronic annotation

Genes annotated directly (1):
- CAGL0B02717g: enables, IEA
